GO term: NLRP3 inflammasome complex
Species: Gallus gallus
Database: Gene Ontology annotations
Description: An inflammasome complex that consists of three components, NLRP3 (NALP3), PYCARD and caspase-1. It is activated upon exposure to whole pathogens, as well as a number of structurally diverse pathogen- and danger-associated molecular patterns (PAMPs and DAMPs) and environmental irritants. Whole pathogens demonstrated to activate the NLRP3 inflammasome complex include the fungi Candida albicans and Saccharomyces cerevisiae, bacteria that produce pore-forming toxins, including Listeria monocytogenes and Staphylococcus aureus, and viruses such as Sendai virus, adenovirus, and influenza virus.
Identifier: GO:0072559
Synonyms: NALP3 inflammasome complex
Parent terms: is a canonical inflammasome complex
Aspect: cellular component
Evidence codes: IBA biological aspect of ancestor; IEA electronic annotation

Genes annotated directly (3):
- CARD8 (caspase recruitment domain family, member 8): part of, IBA
- DHX33 (DEAH (Asp-Glu-Ala-His) box polypeptide 33): part of, IEA
- CASP1 (caspase 1): part of, IBA
